Organism: Candida albicans SC5314
Source: Candida Genome Database phenotype annotations

Genes whose perturbation gives this phenotype (1):
- GAT1 (Gat1p): null, homozygous diploid, classical genetics PMID:14617156; null, homozygous diploid, classical genetics PMID:17950010

Phenotype: utilization of nitrogen source: decreased (tryptophan)
Parent terms: is a utilization of nitrogen source: decreased
